Organism: Homo sapiens
Source: ChEA3, ReMap ChIP-seq library
Content: genes near the strongest ChIP-seq peaks of the factor, merged over experiments

Putative targets (1454):
MALAT1, ID1, CIRBP, MIR3193, ERCC1, FOSB, DLGAP1-AS2, MIDN, HEXIM1, PPM1N, TRIB3, CCDC85B, CIRBP-AS1, FIBP, MIR5188, MAFG, MILIP, SIRT7, ZFP36, UBC, ACTB, BHLHE40-AS1, MIR4530, ZBTB7B, BHLHE40,
FOSL1, RTN2, PLEKHG2, DLGAP1-AS1, HEXIM2, NEK8, TLCD1, ATP5F1D, NAB2, SNORD4B, SNORD42A, NEMP1, LENEP, SNORD4A, TUBB4B, PCYT2, BBC3, SNORD42B, RNU6-927P, FAM174C, CCDC9, CTSW, CDT1, CIMIP2A, RPL23A,
TRIM7, VASP, IER2, STX10, RAB34, PIEZO1, CBARP, BORCS6, STPG3, MIR3190, STPG3-AS1, MAF1, NELFB, GPR84, JUNB, MED29, LINC01962, PAF1, TRIM41, RNU6-384P, MIR4638, SLC34A3, FLAD1, MIR6088, PLCD3,
TMEM107, MIR5684, NPB, TRMT112, PRDX5, ACBD4, ICAM5, SNORD118, RNF224, KDM6B, RPS2, SNHG9, SNORA78, MIR3189, SNORA64, VAMP2, CYC1, SNORA10, CLCF1, ICAM4, APRT, RNF151, ALDH16A1, PIH1D1, WDR97,
LRRC25, ZMYND8, SHARPIN, CYSRT1, EFEMP2, NDUFB10, MIR23A, ESRRA, PER1, MIR27A, MIR612, CCDC106, MIR24-2, PPP4C, ZNF581, H3C2, ZNF580, H2AC4, NANOS3, TBL3, LINC01273, RPL3L, SLC17A7, DDIT4, ERF,
NEAT1, PROCA1, DDIT4-AS1, RNF208, H4C2, DDA1, TRAF4, NRSN2-AS1, AP5S1, MIR4258, ABHD8, WDR81, PYCR1, GDF15, MIR22HG, SEPTIN1, PRDX2, ALDOA, ALYREF, ICAM1, CKS1B, NACC1, SHC1, MLLT11, TOR4A,
NRSN2, H2BC3, TRMT1, HM13-AS1, ANAPC11, ZNF771, MIR22, WBP2, CATSPERZ, CCDC88B, H3C3, NQO2, LINC01011, UTP11, MIR6835, FHL3, ZNF385A, PRPSAP1, GPX4, LINC00963, CCDC116, MIR6737, YDJC, FTL, MIR7155,
HOXB6, HOXB3, GSK3A, CIC, SMIM29, AP4M1, MCM7, CRTC2, TMEM88, PHF23, FTH1, ZNF213-AS1, ZNF784, SYT5, CNPY4, YWHAG, TAF6, CREB3L4, CEBPB, SSBP4, PPP1R15A, ENO1-AS1, ENO1, SLC39A1, PEDS1,
PEDS1-UBE2V1, RN7SKP239, DVL2, SDF2L1, LINC01270, GABARAP, TBX6, LINC01816, HMGA1, PDE4A, HOXB8, C11orf68, CEBPB-AS1, ZNF213, ZGLP1, LINC01730, CDC37, DRAP1, CDC42SE1, INAFM1, GPAA1, GABPB2, TLCD2, RNASEH2A, MYADML2,
FLT3LG, H4C1, NR1D1, PIP5KL1, RNU6-1137P, H1-2, RBCK1, CYB5D1, PCBP1-AS1, HOXB5, RNU6-304P, POLR2E, AURKB, DPM2, ARL4D, MIR106B, LTBP4, MBLAC1, SPHK2, MIR93, PLEKHA4, RPL18, MIR25, SACK1E, SLC2A1-DT,
SLC2A1, PTBP1, POLD4, NOXO1, GFER, H3C1, MIR152, MIR6847, COPZ2, HSP90AB1, UNC13D, MRPL34, IGFLR1, U2AF2, PFN1, APOC1, GALE, KCNK4, PSENEN, U2AF1L4, REXO1, MIR6883, UNC45A, MIR324, RN7SL744P,
LINC01970, MBD6, ENO3, SPHK1, DDIT3, IFI35, RHOF, RNU6-1238P, EXOSC4, MSRB1, SLC6A6, LYL1, SNORD96A, NFE2, NFE2L1, COPZ1, PPFIA3, SPAG7, C19orf73, C1orf56, TMUB1, MIR21, LIN37, MIR616, TRIM47,
LINC00910, GASAL1, SPACA4, BEST1, LINC01089, SCYL1, SNORD95, AGBL5-AS1, DUSP1, FASTK, FDX2, HDDC3, KCTD2, DLG4, SETD1B, COPS6, MT-TG, MT-ND3, MT-CO3, TONSL, MT-ATP6, TCEA2, MT-TR, AGAP3, MT-ATP8,
MT-TK, MT-ND4L, RPL27, SERPINE1, SOX18, MT-CO2, MT-TD, MT-TS1, MT-ND4, MIR661, MIR200CHG, PTPN6, LYPLA2, MT-CO1, MT-TY, MT-TC, MT-TN, MT-TA, MT-TW, MT-ND2, MT-TM, MT-TQ, NUTF2, MT-TI, ELP5,
BAD, MIR200C, MT-TH, MT-TS2, MT-TL2, MT-ND5, RNU6-362P, CENPT, MT-ND1, MIR141, P4HB, ARHGDIA, MT-TL1, KLF16, VTRNA1-1, CFL1, JTB, LIN7B, MIR6864, GPR137, RNU2-4P, ETFB, TANGO2, CTDNEP1, ARVCF,
SLC16A3, RNU7-1, RAC3, BAX, YPEL3, AGBL5-IT1, MIR6865, PPP1R14B, MIR6728, TECR, TFAP4, DCST2, DCST1, MFSD12, ZP3, LRRC45, SCARB1, MIR148B, GADD45GIP1, CENPX, MT-ND6, THAP11, CCDC57, MT-TE, MT-CYB,
CLDND2, NDOR1, MIR4492, TMEM203, PRRT2, GAPDH, MAZ, C12orf57, ST6GALNAC4, HMG20B, RNU6-450P, DENND4B, MIR3188, RNU5D-1, MT-RNR2, FKBP2, HOXB4, CSNK1D, ACADVL, MT-TV, CBX4, MIR10A, PRR14, ANO8, MIR301B,
ATP5PD, TONSL-AS1, JUND, UPK2, GTPBP3, APOE, RN7SL573P, OST4, MT-TT, PIGO, H1-1, MT-TP, RNU6-510P, SCARNA12, MIR130B, NES, EFNA2, CXXC5-AS1, PAGR1, BCL9L, ZNF48, LINC01836, SYNGR3, STX1A, DNAAF3,
DAND5, MIR6893, SF3A3, MATCAP1, MIR6787, PLCB3, MT-RNR1, RAD23A, TPRN, NKG7, MT-TF, NOL3, RNU6-2, FBRS, SLC26A1, VTRNA1-2, RN7SL265P, TMEM259, DCXR, ANKRD13B, SP6, PTPRH, UQCC3, LBHD1, SNORD3J,
CNN2, MVP, H2AX, RACK1, GIPC3, MRPL58, EMILIN1, ZMAT2, LINC00324, MIR4647, TULP2, KIFC2, BICDL3P, ZFTRAF1, NAIF1, SLC25A25, RNU5F-1, SNORA57, TNNI3, CSKMT, C11orf98, CYB561, LRP1, PHB2, RNU6-950P,
LMNA, MIR639, THOC6, HCFC1R1, EMG1, HNRNPF, LINC01977, MIR1181, TLCD3B, DNAJB1, MRPL4, EFNA4, STOML2, SRXN1, MSL1, ZFP36L1, FBXL19, DCST1-AS1, FBXL19-AS1, NUCB1, UBXN1, FLYWCH1, SLC9A5, NOS3, VEGFB,
ADAM15, CXXC5, ZNF205, CLDN6, FHOD1, IRF2BP1, AP2S1, SACK1C, VPS28, USHBP1, MEX3A, RPS16, EXOC3L1, UBALD2, CDK5, ZNF3, IRF2BP2, KMT2B, H2AC11, TBC1D17, MIR181C, SUPT5H, ORAI3, GIT1, SLC35B2,
ABHD11, MIR6758, H2BC11, C2CD2L, FOXH1, DNAJC4, RPL13A, MIR181D, TNFRSF12A, HSPB6, SLC25A11, PROSER3, SACK1C-AS1, H4C9, E2F4, SCRN2, SLC4A2, H4C8, PCBP1, MIR4745, IDUA, ANKLE1, PRR7-AS1, LSM4, HMBS,
EIF6, HNRNPA1, MIR6515, DGKQ, CBX5, FSCN1, STK40, RNF167, PRR7, CLCN6, EEIG1, FANCG, PNKP, AGBL5, BLOC1S4, KCNH2, SNORA80C, PPP1R16A, AKT1S1, NAA80, HYAL3, TNFRSF1A, NECAB3, PYGO2, ABALON,
USP5, KISS1R, SLC16A5, CDCA3, EDC4, TMEM208, SERTAD1, FBXL9P, CDR2L, IFRD2, B4GALT3, ARID3A, MIR1908, SETD1A, TMEM91, MUS81, ZNF689, ZNF865, MPDU1, PTOV1-AS2, MIR4284, PRMT1, CALR, ANXA2R, NFIC,
SLC25A22, RAB13, PANO1, AP1S1, INTS5, HPCAL1, NAPSA, MTHFR, FGFRL1, HOXB9, E2F1, PCIF1, ADAMTSL4, HARS1, EFNA3, METRN, MRPL12, RPS21, MIR4257, TPI1, DBP, R3HDM4, HES1, RN7SL391P, HARS2,
PITHD1, DUSP12, BCL2L1, LINC01348, RGL2, TGFB1, SLC25A10, ELOA-AS1, SOX15, ELMO3, TRPT1, SNORD32A, MAVS, MGAT4B, CD68, MIR126, SERPINB6, MIR328, NDUFS2, CEND1, SQSTM1, CTDSP1, NUDT22, SNORA28, H2BC12,
KHK, MIR185, ANTKMT, EIF5, MPG, H2AC12, ZSCAN31, ADAMTS4, GFY, FBXL16, PPOX, ABCA7, HSPA1B, VAT1, ABHD15, CMBL, RHBDF1, HRC, VAMP5, SNORD33, CLDN9, ZKSCAN3, TNRC18, HSF4, RND2,
SOCS3, BAZ2A, TBC1D10C, TNNT1, MIR3143, IL1R1, PTH2, SNORD34, RN7SL688P, SLC67A1-AS, STARD10, RABEP2, KIF2C, EGR1, ARAP1, EGFL7, SNORD35A, MIR6872, SLC67A1, MIR4749, HM13, RPLP2, SEMA4A, PIDD1, MIR26B,
BICDL2, MIR6834, SNORA67, SEMA3B-AS1, SEMA3B, FIZ1, RNU6-470P, SLC39A4, WDR46, LSMEM2, CSNK2B, PFDN6, MIR4653, IQCN, TP53I13, C19orf53, ZBTB35, BAHCC1, ESYT1, ZC3H10, PPP1R35, GPANK1, MAN2A2, METTL27, ATG9B,
CARD19, HNRNPL, MRFAP1L1, LINC01569, TRIP10, LIM2, RNA5SP124, GPR108, TM7SF2, ASIC3, SLC26A2, RN7SL619P, NRARP, MIR671, STAT6, MIR4761, TUBB3, LRRN4CL, PDE6A, H4C4, GATD1, NUMBL, SNHG32, H3C4, ABCB8,
SNORD10, RPL41, C6orf47, MIR6791, MRPL24, RPS6KA4, MIR4740, TMBIM1, PTOV1-AS1, SNORA52, HOXB-AS4, VCP, MIR5088, RNF157, SNORD48, GLI1, CD19, MIR6873, LINC01556, CHPF2, PSAP, PGPEP1, RN7SKP249, ZNF692, ZNF335,
SMARCD2, FARSA, SERTAD3, RN7SL466P, H2AC7, VTRNA1-3, LAMA5, MRGBP, GANAB, EIF1, RNF181, BNIPL, SH2D6, PTOV1, C19orf84, H2BC7, HSPA1A, CAPG, ZNF524, MIR642A, ATP6V0C, ZFAND2A, LRRC46, GPS1, MRPL10,
LRRC23, GIPR, HSPA1L, NAT14, MYL11, IRF3, SSC5D, DPAGT1, RN7SL513P, FRMD8, C6orf47-AS1, ZNHIT2, SPRY4, RN7SL66P, TMEM214, LINC00336, MIR6886, RFNG, AMN1, NFATC2IP, RPS5, RNU6-1243P, MIR6786, GIPC1, EHD1,
WDR24, HJV, ZNF672, CD7, MIR4754, ZNF837, HID1, BCL2L12, ISG20L2, USP21, SNORD52, BCAN, PRCC, CLDN7, TRPM4, SNORD59A, RNU6-416P, LINC01271, METTL25B, CPSF1, SNORA48, BCL6, SLC29A1, IKBKG, SPRY4-AS1,
ATP5F1B, MMP24OS, MIR3128, HID1-AS1, LY6G5B, ISYNA1, PELATON, TRIP6, TBC1D14, C20orf204, AAAS, C5AR1, MRPL53, TBC1D10B, ST6GALNAC6, SPATA2L, MIR6875, TAPBP, APH1A, BCAT2, ARMC7, CLIP1, RAPGEF3, NFKBIE, QPCTL,
MRI1, SNRPD2, ZNF628, OGFR, C1orf54, ZNF358, DENND4A, CLIC1, TUT1, HAGHL, OGFOD2, CCDC78, NHSL3, MSH5, OGFR-AS1, MSH5-SAPCD1, DDAH2, MMP25, ACTL10, CFAP45, MIR4259, IER3-AS1, INHBE, SLC25A25-AS1, ZCWPW1,
ADGRG3, TAGLN2, FLOT1, IER3, HMGN4, S100A2, LRP10, RPS11, NOTUM, SOX12, SLC20A1, FADS2, MOGS, RASIP1, MEPCE, RN7SL471P, IZUMO1, RTN4, TMEM258, MNT, PHF13, H4C5, FEN1, THUMPD3-AS1, BEST2,
MIR611, FARSA-AS1, RN7SL126P, RPS27, JMJD8, TTC31, SETD5, HYAL1, DCTN2, MRPL49, GADD45A, ARL16, PSD, ABHD17A, EIF4A1, CCDC142, EEF1G, PNPLA2, ARHGAP9, FAU, HGS, MIR4750, PTMS, MIR6513, RN7SL215P,
MIR192, ZFPM1, PKM, VGF, TUBB, TRADD, CCDC97, RCCD1, MIR5189, DYNLT4, CDC42BPG, SGCA, BAK1, SHKBP1, EIF2B4, MIR194-2, SNX17, IFFO1, VPS9D1-AS1, PPIL2, ATG16L2, SLC25A45, KIF22, KLHL21, MDC1,
EPB41, LINC00677, LINC01714, SLC3A2, B9D2, SPACDR, SNORD35B, SNHG1, RN7SL236P, YIF1A, PRDX1, CD248, TOR1B, RNU6-9, ARID1A, C1QTNF5, MIR1909, FAM78A, BAG6, CDKN2D, MKNK2, SNORD25, RUNDC1, LSM10, STUB1,
MLLT6, FBXL8, RAVER1, BABAM1, TNFAIP2, HSPB1, MED16, PTGES3L-AARSD1, BTBD19, CD22, SNORD26, MIR4734, KLF9, PTGES3L, SNORD27, APOM, PLK3, PTGIR, SNORD28, FADS1, ZNF526, MFRP, TBXA2R, SAMD10, ZNF512B,
CA11, MYMX, KRI1, DNM1, TMEM151A, SLC1A5, FBXL15, KDELR1, TMC6, DEDD2, MTX1, COX4I2, CIZ1, RN7SL566P, MC1R, RNU6-317P, SNORD30, VAMP8, GGCX, BACC1, KLHDC4, COQ4, THBS3, MIR1229, RINL,
MIR196A1, HES7, CACTIN-AS1, CTF1, RIN1, USP39, LINC01971, MIR145, PGP, LDLR, FAM3A, SNORD22, LBX2-AS1, GRIN3B, GP1BB, GNG8, RHOG, TRUB2, GUK1, DHDH, FOXA3, BRMS1, AMDHD2, LSM2, MIR6790,
GAB2, CA14, SDC4, RNU5E-4P, MIR4470, MAMDC4, ZSWIM4, TMC8, PA2G4, MIR4692, LBX2, TMEM150A, RN7SL353P, MLF2, MIR6747, ASPH, CDKN1C, POLD1, TOMM40, MIR195, SRRT, RNU5E-1, GRIN2D, GTF2F1, SNHG11,
BOLA1, H2AC21, H2AC20, PRPF6, MIR497, ID3, SNHG17, FTSJ3, ABHD15-AS1, H2BC21, B4GAT1, PHPT1, ODAD1, SYMPK, TUBB2A, OAZ1, HYAL2, CYREN, ITPKC, HCG15, C3, RNF213, TMEM143, MIR92B, WBP1,
BRICD5, PRX, MIR6855, BCL7C, MIR4321, RNASEK-C17orf49, OR2V2, MIR194-2HG, SYNGR4, SCRT2, RNU6-195P, COQ8B, MIR497HG, G6PD, NRN1L, JSRP1, RN7SL473P, EMP3, RNASEK, ALOX12-AS1, BCL6B, MCOLN1, RNF26, ZNF513, ATXN7L3,
KIF5A, UFC1, CUEDC2, TRIM27, SEPTIN5, MIR6885, CIART, IL40, HAPSTR1, AMH, SLC12A9-AS1, TMCO1, PLEC, ATP8B3, MIR762, HOXB7, LAMTOR4, SREBF1, H2BC6, SNORA71E, FLYWCH2, RNF225, MARS1, ITGA7, BLOC1S1,
UCK2, RHOC, MUC1, MIR150, ZBTB22, SRP9, FEM1A, MAT2A, KLF6, MTA2, ARAP3, SNORA71D, B3GALT4, GP1BA, DNASE2, MIR3187, AHNAK, RDH5, MAFK, E2F2, MIR4505, KLF1, MIR4651, HSD17B14, AMPD3,
PLTP, EDF1, RHBDL1, ST3GAL2, INO80B-WBP1, ZSCAN10, INO80B, RN7SL600P, E4F1, SNRNP70, SNORA73B, SERPINH1, FOS, DNAJC22, PGS1, FUT1, RFFL, ADM5, RAB5IF, GJC2, DUS1L, ADM, PSMC5, SNORA60, FGF21,
LINC01484, IER5L, MIR4726, PPP1R13L, WDR18, EML3, ROM1, DYNC1H1, ZNF276, PEX11G, GTF3C2, TALDO1, TUSC2, PLEKHH3, DBN1, CRACR2B, POLR1G, LY6G5C, JUP, LY6G6C, ZBTB32, PCGF1, GATAD2A, GPT, PXN-AS1,
FERMT3, PDLIM7, PBXIP1, MIR143, RNA5SP473, SHBG, RPLP0, SNORA73A, REM2, SH3BP5L, C20orf144, MINCR, CDCP1, CAMTA2, RNU1-7P, VPS9D1, SSNA1, VDAC2, HNRNPK, KIAA0513, RMI1, TPGS1, RN7SL836P, PTGES2, LINC01132,
NRL, DCAF11, SCARNA2, VPS11, ZNF497, ANAPC2, PTGES2-DT, EPHB4, SP7, ARL6IP4, TRIM52, MIR4738, H2BC8, CHD4, KCNC3, MIR3124, EFHD2, PDZD7, CDK5RAP3, OXLD1, SFXN3, TRIM52-AS1, UNK, GYS1, HOOK2,
H2AC8, RNU4-27P, PPP1R27, ATOSB, MIR6816, MIR6821, BFSP1, MCAM, COL9A3, CCDC137, ZFP36L2, NFKBIA, RUVBL2, PGD, RNVU1-6, MIR6782, SEMA4C, CBX8, MIR5695, MIR153-1, GREP1, RAB10, DDX41, BCL3, RNU7-38P,
FXR2, GCDH, WDR74, RNU2-2, SPATA2, RANBP1, ANKRD40, SLC33A2, MIR6751, SLC12A9, MRPS2, ICMT-DT, DSTN, USP48, DOK3, VSIG10L, FBXL18, TUBG2, MIR6738, SERPINF2, MYEOV, TMEM151B, SNHG3, DCTPP1, ICMT,
ALOXE3, CELSR2, RCC1, ISOC2, PIM3, ZCCHC24, PTMA, GNB3, RNU6-993P, ARHGAP45, SYCE2, LINC01719, C1QL4, PIM2, S100A4, MAMSTR, HOMEZ, TMEM167B, S100A3, LINC01126, TRMT2A, PPP1R3E, B3GAT3, CISD3, ATXN2L,
BCL2L2, BTG2, CASC3, BTG2-DT, IBA57-DT, MIR146B, CORO6, IBA57, HES3, CASKIN2, HAUS8, ADGRG1, MYO9B, CRABP2, ADAMTSL4-AS1, RNF187, RNF24, DHRS13, RALGDS, SPI1, CDH24, TSEN54, RHOT2, JMJD6, H3-3B,
METTL23, EMD, TMUB2, CNIH2, KRTCAP2, TXNRD2, ARMC5, ASB16-AS1, MPIG6B, H2BC5, SLC50A1, TRIM56, SECTM1, SLC35A2, TRIM46, RNF114, SLC25A42, ANKZF1, PSPN, SPAG8, COXFA4L2, ATG9A, GALK1, ZNF487, GSR,
PIERCE1, SLC34A1, CPT1C, PPM1J

Transcription factor: NFE2L2 (NFE2 like bZIP transcription factor 2)
